Cell type: Memory T cell, Intestine
Species: Homo sapiens
Database: CellMarker 2.0
Cell Ontology: CL:0000813
Papers: Memory CD4 T cells are generated in the human fetal intestine+. Nature immunology 2019 (PMID 30664737)
Tissue: Intestine
Condition: normal

Marker genes (2):
- CD69 (CD69 molecule): experiment (PMID 30664737)
- KLRB1 (killer cell lectin like receptor B1): experiment (PMID 30664737)
